Organism: Gallus gallus
Source: Gene Ontology annotations
Aspect: biological process
Evidence codes: IEA electronic annotation

Genes annotated directly (1):
- DLG1 (discs large MAGUK scaffold protein 1): involved in, IEA

Further genes annotated to more specific terms (5):
ATP1B1 WNK4 WNK2 ATP1B3 WNK1

GO term: regulation of potassium ion import
Any process that modulates the frequency, rate or extent of potassium ion import.
Identifier: GO:1903286
Synonyms: regulation of potassium import; regulation of potassium ion uptake
Parent terms: is a regulation of potassium ion transmembrane transport
Regulates: regulates potassium ion import across plasma membrane
Child terms with annotated genes: positive regulation of potassium ion import across plasma membrane (5)
